Organism: Homo sapiens
Source: DisGeNET, all sources
Class: Disease or Syndrome

Score 0.3 or more (5):
LMNA ZMPSTE24 ANK3 PYCR1 SPRTN

Score 0.1 to 0.3 (1):
SIRT6

Score below 0.1, mostly text-mined (112):
- ERCC4 (ERCC excision repair 4, endonuclease catalytic subunit)
- ROBO3 (roundabout guidance receptor 3)
- ATM (ATM serine/threonine kinase)
- H2AX (H2A.X variant histone)
- TP53 (tumor protein p53)
- WRN (WRN RecQ like helicase)
- XPA (XPA, DNA damage recognition and repair factor)
- BANF1 (barrier to autointegration nuclear assembly factor 1)
- SUN1 (Sad1 and UNC84 domain containing 1)
- NAT10 (N-acetyltransferase 10)
- AMPD1 (adenosine monophosphate deaminase 1)
- BUB1B (BUB1 mitotic checkpoint serine/threonine kinase B)
- ERCC2 (ERCC excision repair 2, TFIIH core complex helicase subunit)
- FOXM1 (forkhead box M1)
- MTOR (mechanistic target of rapamycin kinase)
- GGT1 (gamma-glutamyltransferase 1)
- GH1 (growth hormone 1)
- ING1 (inhibitor of growth family member 1)
- LMNB1 (lamin B1)
- PLA2G1B (phospholipase A2 group IB)
- SOX2 (SRY-box transcription factor 2)
- YWHAZ (tyrosine 3-monooxygenase/tryptophan 5-monooxygenase activation protein zeta)
- ICMT (isoprenylcysteine carboxyl methyltransferase)
- LMNB2 (lamin B2)
- PLB1 (phospholipase B1)
- GGTLC5P (gamma-glutamyltransferase light chain 5 pseudogene)
- GGTLC3 (gamma-glutamyltransferase light chain family member 3)
- GGT2P (gamma-glutamyltransferase 2, pseudogene)
- GGTLC4P (gamma-glutamyltransferase light chain 4 pseudogene)
- A2M (alpha-2-macroglobulin)
- ACTB (actin beta)
- ACAN (aggrecan)
- AKT1 (AKT serine/threonine kinase 1)
- ALPL (alkaline phosphatase, biomineralization associated)
- APRT (adenine phosphoribosyltransferase)
- BGLAP (bone gamma-carboxyglutamate protein)
- BRCA1 (BRCA1 DNA repair associated)
- BTF3P11 (basic transcription factor 3 pseudogene 11)
- CDH5 (cadherin 5)
- CDKN2A (cyclin dependent kinase inhibitor 2A)
- CRP (C-reactive protein)
- CTNNB1 (catenin beta 1)
- CD55 (CD55 molecule (Cromer blood group))
- DES (desmin)
- NQO1 (NAD(P)H quinone dehydrogenase 1)
- ELN (elastin)
- ERCC1 (ERCC excision repair 1, endonuclease non-catalytic subunit)
- ERCC6 (ERCC excision repair 6, chromatin remodeling factor)
- FDPS (farnesyl diphosphate synthase)
- GABPA (GA binding protein transcription factor subunit alpha)
- GFAP (glial fibrillary acidic protein)
- GJA1 (gap junction protein alpha 1)
- GLB1 (galactosidase beta 1)
- SFN (stratifin)
- HDAC2 (histone deacetylase 2)
- HIP1 (huntingtin interacting protein 1)
- HMOX1 (heme oxygenase 1)
- IGF1 (insulin like growth factor 1)
- KCNMA1 (potassium calcium-activated channel subfamily M alpha 1)
- TNPO1 (transportin 1)
- MXD1 (MAX dimerization protein 1)
- MDM2 (MDM2 proto-oncogene)
- MFAP1 (microfibril associated protein 1)
- GADD45B (growth arrest and DNA damage inducible beta)
- NFE2L2 (NFE2 like bZIP transcription factor 2)
- TNFRSF11B (TNF receptor superfamily member 11b)
- PECAM1 (platelet and endothelial cell adhesion molecule 1)
- PLG (plasminogen)
- POU5F1 (POU class 5 homeobox 1)
- PRELP (proline and arginine rich end leucine rich repeat protein)
- PRKAA1 (protein kinase AMP-activated catalytic subunit alpha 1)
- PRKAA2 (protein kinase AMP-activated catalytic subunit alpha 2)
- PRKAB1 (protein kinase AMP-activated non-catalytic subunit beta 1)
- PRPS1 (phosphoribosyl pyrophosphate synthetase 1)
- ALDH18A1 (aldehyde dehydrogenase 18 family member A1)
- RAD51 (RAD51 recombinase)
- RAN (RAN, member RAS oncogene family)
- RARB (retinoic acid receptor beta)
- ROS1 (ROS proto-oncogene 1, receptor tyrosine kinase)
- SRSF1 (serine and arginine rich splicing factor 1)
- SRSF5 (serine and arginine rich splicing factor 5)
- SRSF6 (serine and arginine rich splicing factor 6)
- SREBF1 (sterol regulatory element binding transcription factor 1)
- TIMP1 (TIMP metallopeptidase inhibitor 1)
- TP53BP1 (tumor protein p53 binding protein 1)
- TPR (translocated promoter region, nuclear basket protein)
- VDR (vitamin D receptor)
- XPO1 (exportin 1)
- FGF23 (fibroblast growth factor 23)
- SQSTM1 (sequestosome 1)
- KLF4 (KLF transcription factor 4)
- KL (klotho)
- ADIPOQ (adiponectin, C1Q and collagen domain containing)
- EDIL3 (EGF like and discoidin domains 3)
- PLA2R1 (phospholipase A2 receptor 1)
- SIRT1 (sirtuin 1)
- HTRA2 (HtrA serine peptidase 2)
- SETD2 (SET domain containing 2, histone lysine methyltransferase)
- SOST (sclerostin)
- RCBTB1 (RCC1 and BTB domain containing protein 1)
- SMURF2 (SMAD specific E3 ubiquitin protein ligase 2)
- GGCT (gamma-glutamylcyclotransferase)
- EHMT1 (euchromatic histone lysine methyltransferase 1)
- CTC1 (CST telomere replication complex component 1)
- MGME1 (mitochondrial genome maintenance exonuclease 1)
- TWIST2 (twist family bHLH transcription factor 2)
- HFM1 (helicase for meiosis 1)
- LEMD2 (LEM domain nuclear envelope protein 2)
- GOLGA6A (golgin A6 family member A)
- GTF2H5 (general transcription factor IIH subunit 5)
- POU5F1P3 (POU class 5 homeobox 1 pseudogene 3)
- POU5F1P4 (POU class 5 homeobox 1 pseudogene 4)

Disease: Progeria
UMLS: C0033300
